GO term: protoporphyrinogen oxidase activity, oxygen as acceptor
Species: Schizosaccharomyces pombe
Database: Gene Ontology annotations
Description: Catalysis of the reaction: 3 O2 + protoporphyrinogen IX = 3 H2O2 + protoporphyrin IX.
Identifier: GO:0004729
Synonyms: oxygen-dependent protoporphyrinogen oxidase activity
Parent terms: is a oxidoreductase activity, acting on the CH-CH group of donors, oxygen as acceptor; is a protoporphyrinogen oxidase activity
Aspect: molecular function
Evidence codes: IBA biological aspect of ancestor; IEA electronic annotation

Genes annotated directly (1):
- hem14 (protoporphyrinogen oxidase): enables, IEA; IBA
